diacylglycerol metabolic process
Caenorhabditis elegans, Gene Ontology annotations

The chemical reactions and pathways involving diacylglycerol, a glyceride in which any two of the R groups (positions not specified) are acyl groups while the remaining R group can be either H or an alkyl group.

Identifier: GO:0046339
Synonyms: diacylglycerol metabolism; diglyceride metabolism
Parent terms: is a acylglycerol metabolic process
Child terms with annotated genes: diacylglycerol catabolic process (1)
Aspect: biological process
Evidence codes: IBA biological aspect of ancestor; IEA electronic annotation

Genes annotated directly (3):
- dgk-5 (Diacylglycerol kinase;Putative diacylglycerol kinase K06A1.6): involved in, IBA
- dgk-3 (putative diacylglycerol kinase 3): involved in, IBA
- dgk-4 (Diacylglycerol kinase): involved in, IBA; IEA

Further genes annotated to more specific terms (1):
dagl-2
